# SKI (SKI proto-oncogene)

Organism: Homo sapiens
Source: ChEA3 tissue library, pancreas
Content: genes co-expressed with the factor in samples of this tissue

Co-expressed genes (300):
CIC, FBRS, MAP7D1, CHERP, WIZ, ZNF865, DVL1, MLLT1, SCAF1, ZNF598, PPP6R1, ERF, RAVER1, NCOR2, PPP1R9B, WDR24, INTS1, TBC1D10B, RAI1, PRR12, ATXN2L, TRAF7, HCFC1, CPTP, FBXL19,
CASKIN2, AHDC1, MAZ, TMEM184B, SETD1A, B4GALT2, AP2A1, ZNF768, NOTCH1, RFX1, SIX5, SLC4A2, SAMD1, CNOT12, ZNF213, PNPLA6, SH3GL1, PTPN23, NADK, AP5B1, SEPTIN9, NELFB, ZNF282, TMEM250, ZYX,
CRAMP1, RP11-958N24.1, NCDN, KIAA2013, RXRA, AGRN, SDF4, UPF1, ATG9A, PIP5K1C, PKD1P1, WDR81, PCNX3, AXIN1, ZNF574, ZNF628, BCL9L, POLRMT, RAB11FIP3, REXO1, ITGB5, CLCN7, ATN1, RNF44, PHRF1,
STRN4, RPTOR, TTYH3, SIPA1, PGAP6, TAOK2, MAP3K11, CSNK1G2, PTBP1, BAHCC1, PEX10, MEN1, FLYWCH1, PIK3R2, INPPL1, CEBPB, KLC2, PKN1, TNRC18, ARHGDIA, MAP1S, ARHGEF17, TRIM28, SETD1B, PLXNB2,
KLF16, KHSRP, CLSTN1, LIMK1, FIZ1, ZNF646, RP11-1212A22.1, PELP1, MGAT4B, MRTFA, CENPB, SLC10A3, PKD1P6, CNOT3, BTBD2, ARHGAP39, ABCD1, NLRX1, MBD3, OTUD5, PKD1, LDB1, ATAD3A, PRKCSH, MYO1C,
TMEM129, XYLT2, AGAP3, NCLN, ZC3H4, BCAR1, ZDHHC8, PLOD1, DENND4B, NUMA1, ZBTB7B, TFE3, KIF7, PITPNM1, PEX14, CELSR1, NIBAN2, RNF40, DPP9, NDOR1, TAB1, SART1, LMF2, MUS81, ATXN7L3,
ZNF316, SCRIB, PPRC1, MICALL1, GAS2L1, HSPG2, GLIS2, CLIP2, SF3A2, PPP1R26, REPIN1, CTBP1, GPC1, ZBTB45, PPAN-P2RY11, TGFB1I1, SRCAP, ZNF219, TRIOBP, PLXND1, SLC2A4RG, CDC42BPB, PIGQ, H6PD, FAM234A,
GPR153, ZNF787, SBF1, PIEZO1, SCAMP4, LAMB2, DVL3, MBOAT7, MIER2, MTA1, EHD2, FHL3, GGN, CARD10, LAMA5, MARK2, PACS1, CBX4, DDX54, LZTS2, FAAP100, EVI5L, ULK1, DNASE1L1, LTBP3,
ATP13A2, ZNF579, KMT2B, PIAS3, MYO9B, SPNS1, KLHL17, CLUH, DAZAP1, OSBPL5, BRAT1, RARA, HPCAL1, FBRSL1, TAF6, MEX3D, RPAP1, SREBF1, TBL3, ELL, IQSEC2, SBNO2, KIAA0930, AP3D1, SAMD10,
INPP5E, NACC1, SLC26A1, FNDC10, AKT1, MAML1, CDIPT, MEPCE, LRFN4, TCF3, XAB2, SLC1A5, SLC12A4, ZNF512B, PANX2, MARVELD1, SUN2, SYDE1, SMPD4, RPUSD1, ZSWIM9, RPS6KA4, METRNL, MGAT1, MYADM,
MEGF8, KLHL21, MNT, PACS2, ANKRD13B, PAK4, ZC3H7B, EHBP1L1, NFIX, EML3, EDC4, LONP1, RNF31, TLE3, MED15, CTDSP1, VWA1, ATG2A, MT-ND4, EPN1, PXN, HSF1, UNKL, CIZ1, MAN2B2,
MED24, TESK1, MED25, ABL1, CAPN15, MINK1, SNX8, ANAPC2, SHB, SACK1H, RFNG, PAQR4, FAM20C, CITED4, STK11, PRRC2A, NHSL3, ZNF358, CSNK1D, PWWP2B, GJD3, NCKAP5L, MIDN, FKBP8, MAN2B1
